Organism: Homo sapiens
Source: Probes & Drugs

Targets (4):
- FFP: biochemical pActivity 4.5
- PHKA2 (phosphorylase kinase regulatory subunit alpha 2): biochemical pActivity 4.8
- RAB9A (RAB9A, member RAS oncogene family): biochemical pActivity 6.15
- RORC (RAR related orphan receptor C): biochemical pActivity 5.0

Compound: KRM-III
